# gja4

Organism: Homo sapiens
Source: Harmonizome dataset GeneRIF Biological Term Annotations
Set type: biological term
Association: gene-biological term associations from literature-supported statements describing functions of genes
Measurement: association by literature curation

gap junction protein, alpha 4, 37kDa. This gene encodes a member of the connexin gene family. The encoded protein is a component of gap junctions, which are composed of arrays of intercellular channels that provide a route for the diffusion of low molecular weight materials from cell to cell. Mutations in this gene have been associated with atherosclerosis and a higher risk of myocardial infarction. [provided by RefSeq, Jul 2008] (NCBI Entrez Gene Database, 2701)

Genes (5):
CNR2, GJA4, ICAM1, MMP3, SERPINE1
